Gene list: KIR3DS1
Species: Homo sapiens
Database: Enrichr library BioPlex 2017
Set type: proteins that physically interact with the named protein or belong to its complex
Resource: http://bioplex.hms.harvard.edu/

Genes (20):
- ALOX12B (arachidonate 12-lipoxygenase, 12R type)
- CALML3 (calmodulin like 3)
- CALML5 (calmodulin like 5)
- CTSV (cathepsin V)
- FLG (filaggrin)
- GM2A (ganglioside GM2 activator)
- IL36G (interleukin 36 gamma)
- IVL (involucrin)
- KLK7 (kallikrein related peptidase 7)
- LCN2 (lipocalin 2)
- LOC100287457
- POF1B (POF1B actin binding protein)
- PPL (periplakin)
- RNASE7 (ribonuclease A family member 7)
- SERPINA12 (serpin family A member 12)
- SERPINB2 (serpin family B member 2)
- SERPINB3 (serpin family B member 3)
- SERPINB4 (serpin family B member 4)
- SERPINB5 (serpin family B member 5)
- SERPINB7 (serpin family B member 7)
